ARMC10
Homo sapiens, miEAA, miRTarBase mature

microRNAs (28):
hsa-miR-367-5p, hsa-miR-518a-5p, hsa-miR-548aw, hsa-miR-1-3p, hsa-miR-651-3p, hsa-miR-1266-3p, hsa-miR-6833-3p, hsa-miR-4713-3p, hsa-miR-4684-5p, hsa-miR-527, hsa-miR-6809-3p, hsa-miR-6082, hsa-miR-602, hsa-miR-548u, hsa-miR-7152-5p, hsa-miR-7-5p, hsa-miR-599, hsa-miR-4768-5p, hsa-miR-8087, hsa-miR-149-5p, hsa-miR-4326, hsa-miR-7161-5p, hsa-miR-3161, hsa-miR-3127-3p, hsa-miR-6715b-3p,
hsa-miR-8485, hsa-miR-4684-3p, hsa-miR-6756-3p
